Organism: Homo sapiens
Source: miEAA, GO Annotations indirect mature

microRNAs (204):
hsa-let-7b-5p, hsa-miR-103a-3p, hsa-miR-107, hsa-miR-1180-3p, hsa-miR-1208, hsa-miR-122-5p, hsa-miR-1226-5p, hsa-miR-1229-3p, hsa-miR-1256, hsa-miR-125a-5p, hsa-miR-125b-5p, hsa-miR-1304-3p, hsa-miR-136-5p, hsa-miR-141-3p, hsa-miR-142-3p, hsa-miR-143-5p, hsa-miR-149-5p, hsa-miR-155-5p, hsa-miR-15a-5p, hsa-miR-15b-5p, hsa-miR-16-2-3p, hsa-miR-16-5p, hsa-miR-17-5p, hsa-miR-181a-5p, hsa-miR-185-5p,
hsa-miR-192-5p, hsa-miR-193b-3p, hsa-miR-195-5p, hsa-miR-1976, hsa-miR-200a-3p, hsa-miR-211-3p, hsa-miR-215-5p, hsa-miR-218-5p, hsa-miR-219a-2-3p, hsa-miR-219b-3p, hsa-miR-219b-5p, hsa-miR-2276-3p, hsa-miR-2276-5p, hsa-miR-24-3p, hsa-miR-25-3p, hsa-miR-26a-5p, hsa-miR-26b-5p, hsa-miR-296-3p, hsa-miR-297, hsa-miR-301a-3p, hsa-miR-302c-5p, hsa-miR-3065-3p, hsa-miR-3074-5p, hsa-miR-3124-3p, hsa-miR-3135b,
hsa-miR-3143, hsa-miR-3146, hsa-miR-3149, hsa-miR-3151-3p, hsa-miR-3153, hsa-miR-3154, hsa-miR-3179, hsa-miR-3192-3p, hsa-miR-32-5p, hsa-miR-34a-5p, hsa-miR-34c-3p, hsa-miR-361-3p, hsa-miR-3616-3p, hsa-miR-3619-3p, hsa-miR-363-3p, hsa-miR-3652, hsa-miR-365a-3p, hsa-miR-365b-3p, hsa-miR-367-3p, hsa-miR-3679-3p, hsa-miR-370-3p, hsa-miR-383-3p, hsa-miR-3934-3p, hsa-miR-424-5p, hsa-miR-4270,
hsa-miR-4271, hsa-miR-4274, hsa-miR-4279, hsa-miR-4284, hsa-miR-4287, hsa-miR-4299, hsa-miR-4300, hsa-miR-4310, hsa-miR-432-5p, hsa-miR-4426, hsa-miR-4427, hsa-miR-4430, hsa-miR-4436b-5p, hsa-miR-4438, hsa-miR-4441, hsa-miR-4453, hsa-miR-4456, hsa-miR-4477b, hsa-miR-4499, hsa-miR-4538, hsa-miR-4647, hsa-miR-4662b, hsa-miR-4668-3p, hsa-miR-4668-5p, hsa-miR-4676-5p,
hsa-miR-4678, hsa-miR-4680-3p, hsa-miR-4688, hsa-miR-4690-3p, hsa-miR-4694-3p, hsa-miR-4696, hsa-miR-4721, hsa-miR-4722-3p, hsa-miR-4740-3p, hsa-miR-4749-3p, hsa-miR-4759, hsa-miR-4761-3p, hsa-miR-4768-5p, hsa-miR-4776-5p, hsa-miR-4786-3p, hsa-miR-4803, hsa-miR-484, hsa-miR-486-3p, hsa-miR-497-5p, hsa-miR-503-5p, hsa-miR-504-3p, hsa-miR-505-3p, hsa-miR-505-5p, hsa-miR-5093, hsa-miR-512-5p,
hsa-miR-526b-5p, hsa-miR-541-5p, hsa-miR-548ag, hsa-miR-548ai, hsa-miR-548ba, hsa-miR-548c-3p, hsa-miR-548l, hsa-miR-548q, hsa-miR-548u, hsa-miR-5584-5p, hsa-miR-5591-5p, hsa-miR-564, hsa-miR-5681b, hsa-miR-5685, hsa-miR-5693, hsa-miR-5698, hsa-miR-570-5p, hsa-miR-5702, hsa-miR-575, hsa-miR-589-3p, hsa-miR-6079, hsa-miR-6081, hsa-miR-6090, hsa-miR-627-5p, hsa-miR-6499-3p,
hsa-miR-651-3p, hsa-miR-6516-3p, hsa-miR-654-3p, hsa-miR-671-5p, hsa-miR-6726-5p, hsa-miR-6727-3p, hsa-miR-6733-5p, hsa-miR-6734-5p, hsa-miR-6739-5p, hsa-miR-6743-5p, hsa-miR-6747-3p, hsa-miR-675-3p, hsa-miR-6754-5p, hsa-miR-6757-3p, hsa-miR-6764-3p, hsa-miR-6769a-3p, hsa-miR-6778-3p, hsa-miR-6789-3p, hsa-miR-6809-3p, hsa-miR-6816-3p, hsa-miR-6824-3p, hsa-miR-6827-5p, hsa-miR-6828-5p, hsa-miR-6833-3p, hsa-miR-6834-3p,
hsa-miR-6834-5p, hsa-miR-6838-5p, hsa-miR-6845-3p, hsa-miR-6871-5p, hsa-miR-6873-3p, hsa-miR-6887-3p, hsa-miR-6890-3p, hsa-miR-6893-3p, hsa-miR-7151-3p, hsa-miR-7157-5p, hsa-miR-7161-5p, hsa-miR-744-5p, hsa-miR-767-3p, hsa-miR-7850-5p, hsa-miR-7978, hsa-miR-8057, hsa-miR-8078, hsa-miR-8080, hsa-miR-8081, hsa-miR-877-3p, hsa-miR-877-5p, hsa-miR-891a-3p, hsa-miR-920, hsa-miR-92a-3p, hsa-miR-92b-3p,
hsa-miR-93-3p, hsa-miR-937-5p, hsa-miR-9500, hsa-miR-96-3p

microRNA set: regulation of insulin receptor signaling pathway (GO:0046626)
